Organism: Arabidopsis thaliana
Source: Gene Ontology annotations
Aspect: biological process
Evidence codes: IDA direct assay; IMP mutant phenotype

Genes annotated directly (1):
- DELTA-OAT (ornithine-delta-aminotransferase): acts upstream of or within, IMP PMID:18419821 | involved in, IDA PMID:9576796

GO term: L-ornithine catabolic process
The chemical reactions and pathways resulting in the breakdown of L-ornithine.
Identifier: GO:0006593
Synonyms: ornithine breakdown; ornithine catabolism; ornithine degradation
Parent terms: is a ornithine metabolic process; is a amino acid catabolic process; is a non-proteinogenic amino acid catabolic process
